Organism: Homo sapiens
Source: Harmonizome dataset GO Biological Process Annotations 2025
Set type: biological process
Association: gene-biological process associations from curated gene annotations
Measurement: association by literature curation

Genes (22):
CCDC63, CLXN, DAW1, DNAAF1, DNAAF11, DNAAF19, DNAAF4, DNAAF5, DNAAF6, DNAAF8, DNAH17, DNAH5, DNAH8, DNAI1, DNAI2, DNAL1, LRRC61, ODAD1, ODAD2, ODAD3, ODAD4, ZMYND10

Set: outer dynein arm assembly
The aggregation, arrangement and bonding together of a set of components to form an axonemal dynein outer arm, an outer arm structure present on the outer doublet microtubules of ciliary and flagellar axonemes. (Gene Ontology, GO_0036158)
Link: http://amigo.geneontology.org/amigo/term/GO:0036158
